GO term: RNA polymerase III cis-regulatory region sequence-specific DNA binding
Species: Drosophila melanogaster
Database: Gene Ontology annotations
Description: Binding to a specific upstream regulatory DNA sequence (transcription factor recognition sequence or binding site) located in cis relative to the transcription start site (i.e., on the same strand of DNA) of a gene transcribed by RNA polymerase III. The transcribed region might be contain a single gene or a cistron containing multiple genes.
Identifier: GO:0000992
Parent terms: is a cis-regulatory region sequence-specific DNA binding; is a RNA polymerase III transcription regulatory region sequence-specific DNA binding
Child terms with annotated genes: RNA polymerase III type 1 promoter sequence-specific DNA binding (1); RNA polymerase III type 2 promoter sequence-specific DNA binding (1); RNA polymerase III type 3 promoter sequence-specific DNA binding (6)
Aspect: molecular function
Evidence codes: IEA electronic annotation; NAS non-traceable author statement

Genes annotated directly (2):
- Tbp (TATA binding protein): enables, IEA
- Trf (TBP-related factor): enables, IEA

Complexes and other annotated entities (1):
- DNA-directed RNA polymerase III complex: enables, NAS PMID:33274328

Further genes annotated to more specific terms (6):
Pbp49, Pbp45, Bdp1, Pbp95, CG42588, Brf
